GO0009952 anterior posterior pattern specification
Rattus norvegicus, miEAA, miRWalk GO mature

microRNAs (10):
rno-miR-124-3p, rno-miR-146a-5p, rno-miR-190a-5p, rno-miR-290, rno-miR-29a-3p, rno-miR-30a-5p, rno-miR-30c-5p, rno-miR-338-3p, rno-miR-383-5p, rno-miR-494-3p
